Phenotype: resistance to chemicals: decreased (cincreasin)
Species: Saccharomyces cerevisiae S288C
Database: Saccharomyces Genome Database phenotype annotations
Parent terms: is a resistance to chemicals: decreased

Genes whose perturbation gives this phenotype (8):
- BUB1 (protein kinase BUB1): null, classical genetics PMID:15936280
- BUB3 (Bub3p): null, classical genetics PMID:15936280
- CIN8 (kinesin motor protein CIN8): null, classical genetics PMID:15936280
- CTF19 (Ctf19p): null, classical genetics PMID:15936280
- KAR3 (Kar3p): null, classical genetics PMID:15936280
- MCM16 (Mcm16p): null, classical genetics PMID:15936280
- MCM21 (Mcm21p): null, classical genetics PMID:15936280
- MPS1 (serine/threonine/tyrosine protein kinase MPS1): unspecified, heterozygous diploid PMID:15936280
